# abnormal minor salivary gland morphology

Organism: Mus musculus
Source: Mouse Genome Informatics, Mammalian Phenotype annotations of single-gene genotypes

any structural anomaly of the smaller, largely mucus-secreting, exocrine glands of the oral cavity, consisting of the labial, buccal, molar, lingual, and palatine glands

Genes whose perturbation gives this phenotype (2):
- Edar (ectodysplasin-A receptor): Edar<dl-J>/Edar<dl-J> PMID:20969842
- Nkx3-1 (NK3 homeobox 1): Nkx3-1<tm1Hha>/Nkx3-1<tm1Hha> PMID:10906459

Further genes annotated to more specific terms (1):
Sox2

Identifier: MP:0003791
Parent terms: is a abnormal salivary gland morphology
Child terms with annotated genes: abnormal palatine gland morphology (3); abnormal anterior lingual gland morphology (2); abnormal Ebner's gland morphology (1)
